Compounds and their targets, Probes & Drugs
Organism: Homo sapiens

CA200645: ADORA1 (biochemical pActivity 7.02); ADORA3 (antagonist; biochemical pActivity 8.21)
PD181332: ADORA1 (biochemical pActivity 7.07)
PD243187: ADORA1 (biochemical pActivity 7.08)
PD091713: ADORA1 (biochemical pActivity 7.08); ADORA2A (biochemical pActivity 5.99; cellular pActivity 6.48); ADORA2B (cellular pActivity 8.41)
SDZ WAG 994: ADORA1 (biochemical pActivity 7.12); ADORA2A (biochemical pActivity 5.24)
PD089121: ADORA1 (biochemical pActivity 7.16); ADORA2A (biochemical pActivity 5.74); ADORA3 (cellular pActivity 7.0)
PD180668: ADORA1 (biochemical pActivity 7.16; cellular pActivity 6.18); ADORA2A (biochemical pActivity 6.48; cellular pActivity 7.04); ADORA3 (cellular pActivity 6.26)
UP-202-56: ADORA1 (biochemical pActivity 7.21); ADORA2A (biochemical pActivity 6.05); ADORA2B (biochemical pActivity 6.05)
PD180347: ADORA1 (biochemical pActivity 7.22); ADORA2A (biochemical pActivity 7.77)
PD181104: ADORA1 (biochemical pActivity 7.23)
PD180151: ADORA1 (biochemical pActivity 7.24)
PD180189: ADORA1 (biochemical pActivity 7.32; cellular pActivity 7.6); ADORA2A (biochemical pActivity 6.34; cellular pActivity 6.77)
PD-115199: ADORA1 (biochemical pActivity 7.36); ADORA2A (biochemical pActivity 7.7); ADORA2B (biochemical pActivity 7.7)
PD179547: ADORA1 (biochemical pActivity 7.39); ADORA2B (biochemical pActivity 7.93; cellular pActivity 7.93); ADORA2A (biochemical pActivity 6.19)
PD217560: ADORA1 (biochemical pActivity 7.39); ADORA3 (cellular pActivity 6.28)
Dormin: ADORA1 (biochemical pActivity 7.4); ADORA3 (biochemical pActivity 6.77)
N-(4-Phenyl-thiazol-2-yl)-benzamide: ADORA1 (biochemical pActivity 7.41)
PD241577: ADORA1 (biochemical pActivity 7.41; cellular pActivity 5.53); TMIGD3 (cellular pActivity 6.95)
PD182274: ADORA1 (biochemical pActivity 7.44)
PD182101: ADORA1 (biochemical pActivity 7.48)
PD217527: ADORA1 (biochemical pActivity 7.52); RXFP1 (biochemical pActivity 4.45); ADORA3 (cellular pActivity 6.85)
PD089145: ADORA1 (biochemical pActivity 7.59; cellular pActivity 7.26); ADORA2A (biochemical pActivity 6.18; cellular pActivity 6.46); ADORA3 (cellular pActivity 6.68)
CI947: ADORA1 (biochemical pActivity 7.62); ADORA2A (biochemical pActivity 5.79); ADORA2B (biochemical pActivity 5.79)
PD 117519: ADORA1 (biochemical pActivity 7.65); ADORA2A (biochemical pActivity 6.38); ADORA2B (biochemical pActivity 6.38)
MECA: ADORA1 (biochemical pActivity 7.65); ADORA3 (biochemical pActivity 7.1); ADORA2A (biochemical pActivity 5.6)
PD182289: ADORA1 (biochemical pActivity 7.66)
LUF5726: ADORA1 (biochemical pActivity 7.75)
APNEA: ADORA1 (biochemical pActivity 7.85); ADORA2A (biochemical pActivity 6.76); ADORA3 (cellular pActivity 6.94)
PD089143: ADORA1 (biochemical pActivity 7.92); ADORA3 (cellular pActivity 6.21)
N-0861: ADORA1 (biochemical pActivity 8.0)
PD089133: ADORA1 (biochemical pActivity 8.02); ADORA2A (biochemical pActivity 5.52); ADORA3 (cellular pActivity 6.45)
IRFI-165: ADORA1 (biochemical pActivity 8.1)
LUF-5437: ADORA1 (biochemical pActivity 8.14); ADORA2A (biochemical pActivity 6.24); ADORA3 (cellular pActivity 6.89)
PD089135: ADORA1 (biochemical pActivity 8.15); ADORA3 (cellular pActivity 6.0)
PD180300: ADORA1 (biochemical pActivity 8.36; cellular pActivity 8.48); ADORA2A (biochemical pActivity 7.73; cellular pActivity 7.64)
PACPX: ADORA1 (biochemical pActivity 8.6); ADORA2A (biochemical pActivity 6.0); ADORA2B (biochemical pActivity 6.0)
PD089111: ADORA1 (biochemical pActivity 9.24)
PD183394: ADORA1 (cellular pActivity 4.47); ADORA2A (cellular pActivity 4.8); ADORA2B (cellular pActivity 4.72)
PD050001: ADORA1 (cellular pActivity 4.48); ADORA2A (cellular pActivity 4.38); ADORA3 (agonist; biochemical pActivity 9.36; cellular pActivity 8.09)
PD183267: ADORA1 (cellular pActivity 4.48); ADORA2A (cellular pActivity 5.5)
